testosterone enanthate
Homo sapiens, DSigDB

Evidence: approved drug, PubChem bioassay activity

Targets (1):
- AR (androgen receptor)
